Organism: Homo sapiens
Source: Enrichr library HuBMAP ASCTplusB augmented 2022
Set type: marker genes of a cell type
Resource: https://hubmapconsortium.github.io/ccf-asct-reporter/

Genes (105):
RPL8, JAG1, MT-CO1, ITPKB, BCAP31, SELENOP, SARS1, KDR, PSMD4, CBX7, PECAM1, ATP6V0E1, YY1AP1, CAVIN1, FAM50A, ADGRF5, CD93, YIF1A, PGM5, CUTA, SF3B5, TGM2, ETS2, RHOC, CDH5,
CHMP2A, ANO1, BTNL9, CDC37, ITGB5, URM1, ECSCR, GJA4, ERH, RASIP1, LMAN2, DAD1, GIMAP6, YIPF3, SNN, CCT7, FKBP2, TSPAN9, RHEB, PODXL, EDF1, NUDC, EPAS1, DUSP22, S1PR1,
CD99L2, TAMALIN, CSRP1, SHE, TEK, PUF60, TAGLN, AEBP1, ARHGEF15, C1orf198, FGD5, AOC3, FLT4, MCAM, ICAM2, TIE1, NOTCH4, KIAA0040, SPRYD3, TMEM50A, BCL6B, VWF, SLC39A1, CYB5D1, PCDH1,
CMKLR1, SMIM3, KLHDC8B, PCDH12, MRFAP1, BRK1, ERG, ICA1, RAN, GDI1, TMEM9, MYH11, IGFBP4, F11R, ARF1, GIMAP8, HMCN2, CEP68, ESAM, RPL19, FLT1, ROBO4, SUPT5H, AP2M1, ARPC4,
H3-3B, ZBTB46, TMED9, KALRN, RPL11

Gene list: Blood Vessel Endothelial cell - Heart
